Disease: multiple congenital anomalies-hypotonia-seizures syndrome 1
Species: Homo sapiens
Database: GenCC gene-disease validity submissions
Identifier: MONDO:0013563

Genes (1):
- PIGN (phosphatidylinositol glycan anchor biosynthesis class N): moderate (autosomal recessive, Ambry Genetics); definitive (autosomal recessive, ClinGen) PMID:21493957 PMID:24253414; strong (autosomal recessive, Labcorp Genetics (formerly Invitae)) PMID:21493957 PMID:24253414; supportive (autosomal recessive, Orphanet) PMID:21493957; 2 more
